dihydroergotamine
Homo sapiens, DSigDB

Evidence: PubChem bioassay activity

Targets (7):
- AR (androgen receptor): Ratio Potency (uM) 9.52052 uM
- DRD1 (dopamine receptor D1): Potency 0.082 uM; Potency 8.9125 uM
- HTR1B (5-hydroxytryptamine receptor 1B)
- HTR1D (5-hydroxytryptamine receptor 1D)
- HTR1E (5-hydroxytryptamine receptor 1E)
- HTR1F (5-hydroxytryptamine receptor 1F)
- HTR7 (5-hydroxytryptamine receptor 7)
